Organism: Homo sapiens
Source: Harmonizome dataset DepMap CRISPR Gene Dependency
Set type: cell line
Association: gene-cell line associations by sensitivity of cell line to gene knockdown
Measurement: relative cell proliferation

Genes (224):
SMARCAL1, TERF2IP, H2BC7, EME2, KRTAP9-8, OR2Y1, INSM2, IZUMO2, FANCC, UBE2L6, RTL3, PML, SALL3, ARR3, TNF, WRN, POTEM, ZC4H2, ZNF613, GK2, IRGM, SLC2A11, TMEM204, IPMK, LAMB4,
CHMP1A, ASPHD1, PARVB, RARRES2, RASAL1, TMEM219, SLITRK6, ZNF680, GDF7, CALR, TM4SF5, GDPD3, CALML4, TFAP2B, SCNN1G, ASNSD1, SPINK2, UBXN1, ODAD1, KIF3A, TIGD3, PIP, BAD, C11orf68, PF4V1,
CLIC6, CERS1, CBLIF, IL1R2, FLVCR1, DCPS, FAM204A, LILRA5, OR10G2, FANCE, DPP3, WDR4, AP4M1, CA12, NABP2, TMEM127, CRYBB2, C1orf162, CEP170, C2CD4D, KHDRBS3, PSD2, KLHL1, MRGPRE, MGLL,
OXLD1, BZW1, ING1, COL17A1, KMT2B, ZNF43, TBX19, TRH, TAFA1, AAAS, SDR39U1, MAN2A2, OR5M1, AGPAT1, IFNA17, OR5T1, COL6A2, FANCA, GTF3C6, HNRNPF, CPLX3, SNX4, IST1, CPT1A, TMEM119,
TECR, GSDMA, SIRT4, SUMO1, CYP2D6, NACC1, BLM, SLC25A25, AP3S1, ZNF28, HCN1, TSSK6, CTDSP2, RLIM, CCL26, WTIP, SHLD1, HNRNPUL2, PIK3C2G, STAB1, ZKSCAN5, HSF5, DNAJA4, DRD3, CENPX,
CGGBP1, B3GNT4, TLCD4, TMEM187, OR8I2, H2AC1, CYTL1, CSF3R, GJB6, ZNF169, HORMAD1, ZNF619, TMEM200B, EML3, GRK7, FBXW9, FAAP100, MACIR, FAAP24, FANCL, DUSP13B, ARID3C, SLC25A35, OR5H15, IDH3B,
C20orf202, ADH5, TNIP1, ZNF208, CAB39, ZNF646, ZNF98, SCRN2, RADIL, ANK3, SGTB, NAGS, OR8H2, PLAC8, SLC16A5, GSC2, EDC3, RMI2, ALMS1, SIGLECL1, ZCCHC17, DEFB114, FANCM, C2orf72, AOAH,
LAMP5, CYP1B1, MBD3, TASOR, ABHD17A, OR11H6, COL4A6, RIPK3, GANAB, PGM3, CYB5D1, PGM5, TSPYL5, MAPKAPK5, KLHL34, TRAF2, DNASE2, VPS8, NEXMIF, UCHL5, RNF31, TRADD, ASB16, DOC2A, OR6N2,
MMGT1, TIGIT, ANXA9, CCNB1IP1, CD86, MTR, SYT5, KRTAP3-3, TNPO2, TBX6, ERCC6L, TMEM144, ZFYVE19, MTCL2, HIPK1, TRPT1, RTL8A, CDC25B, AASDHPPT, SCNM1, RGR, PGP, NCDN, GUCA2A

Gene set: SKNMM
Neuroblastoma cell line (Cancer Dependency Map)
Link: https://depmap.org/portal/cell_line/ACH-002922
